# Hypomyelinating Leukodystrophy 27

Organism: Rattus norvegicus
Source: Rat Genome Database disease ontology annotations
Evidence codes: ISO sequence orthology

This disease is an autosomal recessive neurologic disorder characterized by global developmental delay with impaired motor and intellectual development apparent from infancy. Caused by homozygous mutation in the POLR1A gene on chromosome 2p11.

Genes annotated directly (1):
- Polr1a (RNA polymerase I subunit A): ISO from OMIM; ISO from ClinVar PMID:25741868

Identifier: DOID:9008918
Synonyms: HLD27
Parent terms: is a hypomyelinating leukodystrophy
